fatty acyl-[ACP] hydrolase activity
Xenopus tropicalis, Gene Ontology annotations

Catalysis of the reaction: a fatty acyl-[ACP] + H2O = a fatty acid + H+ + holo-[acyl-carrier protein].

Identifier: GO:0016297
Synonyms: acyl-[acyl-carrier protein] hydrolase activity; acyl-[acyl-carrier-protein] hydrolase activity; acyl-ACP hydrolase activity; acyl-ACP thioesterase activity
Parent terms: is a thiolester hydrolase activity
Aspect: molecular function
Evidence codes: IEA electronic annotation

Genes annotated directly (2):
- fasn (fatty acid synthase): enables, IEA
- olah (oleoyl-ACP hydrolase): enables, IEA
